# Ethidium BOSS

Organism: Homo sapiens
Source: Enrichr library DSigDB
Set type: genes related to a drug: targets, kinase assay hits, perturbation signatures and literature links
Resource: http://tanlab.ucdenver.edu/DSigDB/DSigDBv1.0/

Genes (51):
- AATF (apoptosis antagonizing transcription factor)
- ATP1B1 (ATPase Na+/K+ transporting subunit beta 1)
- ATP8A2 (ATPase phospholipid transporting 8A2)
- BCL2 (BCL2 apoptosis regulator)
- CASP3 (caspase 3)
- CASP8 (caspase 8)
- CASP9 (caspase 9)
- CBX8 (chromobox 8)
- CDK4 (cyclin dependent kinase 4)
- CDT1 (chromatin licensing and DNA replication factor 1)
- CYCS (cytochrome c, somatic)
- CYLD (CYLD lysine 63 deubiquitinase)
- DECR1 (2,4-dienoyl-CoA reductase 1)
- EHMT2 (euchromatic histone lysine methyltransferase 2)
- EPHB2 (EPH receptor B2)
- FEN1 (flap structure-specific endonuclease 1)
- GAPDH (glyceraldehyde-3-phosphate dehydrogenase)
- GFAP (glial fibrillary acidic protein)
- GJA1 (gap junction protein alpha 1)
- GLI2 (GLI family zinc finger 2)
- GNAI1 (G protein subunit alpha i1)
- HEBP1 (heme binding protein 1)
- HMOX1 (heme oxygenase 1)
- HSPA4 (heat shock protein family A (Hsp70) member 4)
- INS (insulin)
- KSR1 (kinase suppressor of ras 1)
- LDHA (lactate dehydrogenase A)
- MAPK3 (mitogen-activated protein kinase 3)
- MAPT (microtubule associated protein tau)
- MTR (5-methyltetrahydrofolate-homocysteine methyltransferase)
- OPTN (optineurin)
- P2RY2 (purinergic receptor P2Y2)
- PANX1 (pannexin 1)
- PGP (phosphoglycolate phosphatase)
- POLI (DNA polymerase iota)
- POLK (DNA polymerase kappa)
- PRDX2 (peroxiredoxin 2)
- RECQL (RecQ like helicase)
- RGS12 (regulator of G protein signaling 12)
- RHO (rhodopsin)
- ROS1 (ROS proto-oncogene 1, receptor tyrosine kinase)
- SLC7A1 (solute carrier family 7 member 1)
- SOD1 (superoxide dismutase 1)
- TCOF1 (treacle ribosome biogenesis factor 1)
- TDP1 (tyrosyl-DNA phosphodiesterase 1)
- THRB (thyroid hormone receptor beta)
- TIMM8A (translocase of inner mitochondrial membrane 8A)
- TNF (tumor necrosis factor)
- TP53 (tumor protein p53)
- TRAPPC9 (trafficking protein particle complex subunit 9)
- VDR (vitamin D receptor)
